Relations of Homo sapiens LDB1 in MSigDB transcription factor motif sets, through Pathway Commons

LDB1 has its expression controlled by FOXA1; FOXO4; GTF2A1; GTF2A2; GTF3A; IRF1; LEF1; MAZ; MYOD1; PAX2; PAX4; SMAD4; SOX5; SP1; SPZ1; SRF; SRY; TCF3; TFAP2A; TFAP2C.